Disease: primary autosomal recessive microcephaly 16
Species: Xenopus laevis
Database: Alliance of Genome Resources disease annotations
Description: A primary autosomal recessive microcephaly that has material basis in homozygous or compound heterozygous mutation in the ANKLE2 gene on chromosome 12q24.
Identifier: DOID:0070289
Synonyms: ANKLE2-RELATED CONDITION; MCPH16
Parent terms: is a autosomal recessive primary microcephaly
Evidence codes: IEA electronic annotation

Associated genes (2):
- ankle2.S (ankyrin repeat and LEM domain containing 2 S homeolog): implicated via orthology, IEA based on ANKLE2 (Hsa)
- ankle2.L (ankyrin repeat and LEM domain containing 2 L homeolog): implicated via orthology, IEA based on ANKLE2 (Hsa)
